Organism: Mus musculus
Source: Mouse Genome Informatics, Mammalian Phenotype annotations of single-gene genotypes

Genes whose perturbation gives this phenotype (4):
- Nedd4 (neural precursor cell expressed, developmentally down-regulated 4): Nedd4<Gt(XA209)Byg>/Nedd4<Gt(XA209)Byg> PMID:24080509
- Prtg (protogenin): Prtg<tm1.1Mjfn>/Prtg<tm1.1Mjfn> PMID:23744351
- Efnb2 (ephrin B2): Efnb2<tm2Sor>/Efnb2<tm2Sor> PMID:17223098
- Foxi3 (forkhead box I3): Foxi3<tm1.2Akg>/Foxi3<tm1.2Akg> PMID:24650709

Phenotype: increased cranial neural crest cell apoptosis
increased number of cranial neural crest cells (NCCs) undergoing programmed cell death
Identifier: MP:0012761
Synonyms: increased cephalic NCC apoptosis; increased cephalic neural crest cell apoptosis; increased cranial NCC apoptosis; increased head NCC apoptosis; increased head neural crest cell apoptosis
Parent terms: is a increased neural crest cell apoptosis
